# GPI

Organism: Homo sapiens
Source: miEAA, miRTarBase mature

microRNAs (27):
- hsa-miR-593-3p
- hsa-miR-671-5p
- hsa-miR-17-5p
- hsa-miR-760
- hsa-miR-296-3p
- hsa-miR-4786-5p
- hsa-miR-20a-3p
- hsa-miR-3681-3p
- hsa-miR-128-3p
- hsa-miR-6728-3p
- hsa-miR-346
- hsa-miR-4524a-3p
- hsa-let-7b-5p
- hsa-miR-1229-3p
- hsa-miR-216a-3p
- hsa-miR-1180-3p
- hsa-miR-331-3p
- hsa-miR-6831-3p
- hsa-miR-1296-5p
- hsa-miR-193b-3p
- hsa-miR-149-5p
- hsa-miR-6818-3p
- hsa-miR-92b-5p
- hsa-miR-378a-5p
- hsa-miR-34a-5p
- hsa-miR-6895-3p
- hsa-miR-6760-3p
